# sulfite transmembrane transport

Organism: Saccharomyces cerevisiae S288C
Source: Gene Ontology annotations
Aspect: biological process
Evidence codes: IBA biological aspect of ancestor; IDA direct assay; IGI genetic interaction

The directed movement of sulfite into, out of or within a cell, or between cells, by means of some agent such as a transporter or pore.

Genes annotated directly (2):
- SOA1 (Soa1p): involved in, IGI with SUL1, SUL2 PMID:28165463
- SSU1 (Ssu1p): involved in, IDA PMID:10870099; IBA

Identifier: GO:0000316
Synonyms: sulphite transport
Parent terms: is a inorganic anion transport; is a transmembrane transport; is a sulfur compound transport
